# Polkadots

Organism: Homo sapiens
Source: Harmonizome dataset COMPARTMENTS Text-mining Protein Localization Evidence Scores 2025
Set type: cellular component
Association: protein-cellular component associations from automated text-mining of biomedical literature
Measurement: association by text-mining

A punctate, filamentous structure composed of Bcl10 that appears in the cytoplasm of T-cells shortly after T-cell receptor stimulation. Polkadots stands for Punctate Oligomeric Killing and Activating DOmains Transducing Signals. (Gene Ontology, GO_0002096)

Genes (126):
- BCL10 (BCL10 immune signaling adaptor)
- CARD11 (caspase recruitment domain family member 11)
- MALT1 (MALT1 paracaspase)
- TRAF6 (TNF receptor associated factor 6)
- RELA (RELA proto-oncogene, NF-kB subunit)
- IKBKG (inhibitor of nuclear factor kappa B kinase regulatory subunit gamma)
- CARD10 (caspase recruitment domain family member 10)
- CHUK (component of inhibitor of nuclear factor kappa B kinase complex)
- IKBKB (inhibitor of nuclear factor kappa B kinase subunit beta)
- NFKBIA (NFKB inhibitor alpha)
- CARD14 (caspase recruitment domain family member 14)
- GABRG2 (gamma-aminobutyric acid type A receptor subunit gamma2)
- NBR1 (NBR1 autophagy cargo receptor)
- OPRD1 (opioid receptor delta 1)
- MIB2 (MIB E3 ubiquitin protein ligase 2)
- BRD9 (bromodomain containing 9)
- SQSTM1 (sequestosome 1)
- UBE2N (ubiquitin conjugating enzyme E2 N)
- UBASH3A (ubiquitin associated and SH3 domain containing A)
- BIRC3 (baculoviral IAP repeat containing 3)
- BACE2 (beta-secretase 2)
- OSTF1 (osteoclast stimulating factor 1)
- UBE2V1 (ubiquitin conjugating enzyme E2 V1)
- RNF181 (ring finger protein 181)
- CYLD (CYLD lysine 63 deubiquitinase)
- LCP2 (lymphocyte cytosolic protein 2)
- ETF1 (eukaryotic translation termination factor 1)
- TBX2 (T-box transcription factor 2)
- RNF31 (ring finger protein 31)
- PRKCQ (protein kinase C theta)
- FABP5 (fatty acid binding protein 5)
- CRADD (CARD and death domain containing adaptor protein)
- UBE2D1 (ubiquitin conjugating enzyme E2 D1)
- NISCH (nischarin)
- RC3H1 (ring finger and CCCH-type domains 1)
- CSE1L (chromosome segregation 1 like)
- BICRAL (BICRA like chromatin remodeling complex associated protein)
- PRKCB (protein kinase C beta)
- OTUD7B (OTU deubiquitinase 7B)
- RPAIN (RPA interacting protein)
- DIABLO (diablo IAP-binding mitochondrial protein)
- TMX2 (thioredoxin related transmembrane protein 2)
- FYB1 (FYN binding protein 1)
- SLC16A12 (solute carrier family 16 member 12)
- PRKD2 (protein kinase D2)
- TBX3 (T-box transcription factor 3)
- ETV4 (ETS variant transcription factor 4)
- MAVS (mitochondrial antiviral signaling protein)
- RBCK1 (RANBP2-type and C3HC4-type zinc finger containing 1)
- RC3H2 (ring finger and CCCH-type domains 2)
- CARD9 (caspase recruitment domain family member 9)
- PRAF2 (PRA1 domain family member 2)
- CALCA (calcitonin related polypeptide alpha)
- RIGI (RNA sensor RIG-I)
- CSNK1A1 (casein kinase 1 alpha 1)
- PPP4R1 (protein phosphatase 4 regulatory subunit 1)
- TNFRSF13C (TNF receptor superfamily member 13C)
- CD28 (CD28 molecule)
- RASGRP1 (RAS guanyl releasing protein 1)
- LHX5 (LIM homeobox 5)
- IL2 (interleukin 2)
- PDYN (prodynorphin)
- OTP (orthopedia homeobox)
- ZC3H12A (zinc finger CCCH-type containing 12A)
- CD4 (CD4 molecule)
- BICRA (BRD4 interacting chromatin remodeling complex associated protein)
- RELB (RELB proto-oncogene, NF-kB subunit)
- IRAK2 (interleukin 1 receptor associated kinase 2)
- NEK4 (NIMA related kinase 4)
- CELF4 (CUGBP Elav-like family member 4)
- KCNJ11 (potassium inwardly rectifying channel subfamily J member 11)
- UBASH3B (ubiquitin associated and SH3 domain containing B)
- OXT (oxytocin/neurophysin I prepropeptide)
- OPRM1 (opioid receptor mu 1)
- RERE (arginine-glutamic acid dipeptide repeats)
- GABRB1 (gamma-aminobutyric acid type A receptor subunit beta1)
- BTRC (beta-transducin repeat containing E3 ubiquitin protein ligase)
- BCHE (butyrylcholinesterase)
- ZMYND11 (zinc finger MYND-type containing 11)
- RNF8 (ring finger protein 8)
- SLC6A3 (solute carrier family 6 member 3)
- DEAF1 (DEAF1 transcription factor)
- LTBR (lymphotoxin beta receptor)
- NFKB2 (nuclear factor kappa B subunit 2)
- BCR (BCR activator of RhoGEF and GTPase)
- FA2H (fatty acid 2-hydroxylase)
- GABRD (gamma-aminobutyric acid type A receptor subunit delta)
- BMP7 (bone morphogenetic protein 7)
- ZAP70 (zeta chain of T cell receptor associated protein kinase 70)
- LYL1 (LYL1 basic helix-loop-helix family member)
- PSMA4 (proteasome 20S subunit alpha 4)
- YOD1 (YOD1 deubiquitinase)
- GABRB2 (gamma-aminobutyric acid type A receptor subunit beta2)
- PDLIM2 (PDZ and LIM domain 2)
- EBAG9 (estrogen receptor binding site associated antigen 9)
- USP20 (ubiquitin specific peptidase 20)
- RIC8B (RIC8 guanine nucleotide exchange factor B)
- LMO1 (LIM domain only 1)
- TAB2 (TGF-beta activated kinase 1 (MAP3K7) binding protein 2)
- CFLAR (CASP8 and FADD like apoptosis regulator)
- TLX3 (T cell leukemia homeobox 3)
- ASIC1 (acid sensing ion channel subunit 1)
- GABRA5 (gamma-aminobutyric acid type A receptor subunit alpha5)
- KIF13B (kinesin family member 13B)
- SHH (sonic hedgehog signaling molecule)
- ZNF395 (zinc finger protein 395)
- CRH (corticotropin releasing hormone)
- BRD4 (bromodomain containing 4)
- DLX6 (distal-less homeobox 6)
- DDX20 (DEAD-box helicase 20)
- FGF10 (fibroblast growth factor 10)
- XPO1 (exportin 1)
- LAMP2 (lysosome associated membrane protein 2)
- GABRA2 (gamma-aminobutyric acid type A receptor subunit alpha2)
- CD8A (CD8 subunit alpha)
- OTULIN (OTU deubiquitinase with linear linkage specificity)
- TLX1 (T cell leukemia homeobox 1)
- CASP8 (caspase 8)
- TREH (trehalase)
- LOC102723407 (immunoglobulin heavy variable 4-38-2-like)
- ATG12 (autophagy related 12)
- MYD88 (MYD88 innate immune signal transduction adaptor)
- PIDD1 (p53-induced death domain protein 1)
- SLC1A5 (solute carrier family 1 member 5)
- PPP4C (protein phosphatase 4 catalytic subunit)
- FEZF2 (FEZ family zinc finger 2)

Link: http://amigo.geneontology.org/amigo/term/GO:0002096
